# tyrosinemia type I

Organism: Homo sapiens
Source: Rat Genome Database disease ontology annotations
Evidence codes: IAGP association of genotype and phenotype; ISO sequence orthology; ISS sequence or structural similarity

A tyrosinemia that has material basis in deficiency of the enzyme fumarylacetoacetate hydrolase resulting in an increase in fumarylacetoacetate which inhibits previous steps in tyrosine degradation leading to an accumulation of tyrosine in the body.

Genes annotated directly (1):
- FAH (fumarylacetoacetate hydrolase): IAGP from ClinVar; IAGP from OMIM; IAGP from ClinVar PMID:10073910; 36 more | treatment, ISO PMID:30368954

Identifier: DOID:0050726
Synonyms: FAH-RELATED DISORDER; hepatorenal tyrosinemia; hepatorenal tyrosinemias; hereditary tyrosinemia, type I; type I hypertyrosinemia; tyrosinemia type 1
Parent terms: is a tyrosinemia
